# oligodendrocyte cell fate specification (GO:0021778)

Organism: Mus musculus
Source: miEAA, GO Annotations indirect mature

microRNAs (9):
mmu-miR-26a-5p, mmu-miR-219a-5p, mmu-miR-291a-3p, mmu-miR-208a-3p, mmu-miR-499-5p, mmu-miR-294-5p, mmu-miR-7a-5p, mmu-miR-223-3p, mmu-miR-295-5p
